Organism: Mus musculus
Source: Gene Ontology annotations
Aspect: biological process
Evidence codes: IBA biological aspect of ancestor; IEA electronic annotation; IMP mutant phenotype; ISO sequence orthology; ISS sequence or structural similarity

Genes annotated directly (5):
- Ccar2 (cell cycle activator and apoptosis regulator 2): involved in, ISS; IEA; ISO
- Ercc6 (excision repair cross-complementing rodent repair deficiency, complementation group 6): involved in, IEA; ISO
- Setd5 (SET domain containing 5): involved in, IMP PMID:31515109
- Supt5 (suppressor of Ty 5, DSIF elongation factor subunit): involved in, IEA
- Zfp326 (zinc finger protein 326): involved in, ISS; IBA; ISO

Further genes annotated to more specific terms (102):
Aff1 Axin1 Brd4 Btbd18 Cbx7 Ccnk Ccnt1 Ccnt2 Cdc73 Cdk12 Cdk13 Cdk7 Cdk9 Cdkl5 Ctnnb1 Dab2 Eaf1 Eaf2 Eapp Ell Ell2 Ell3 Ezh2 Gtf2f1 Hexim1
Hnrnpu Ikzf1 Ints1 Ints10 Ints11 Ints12 Ints13 Ints14 Ints15 Ints2 Ints3 Ints4 Ints5 Ints6 Ints7 Ints8 Ints9 Kat7 Ldb1 Map2k1 Med1 Med10 Med11 Med14 Med15
Med16 Med17 Med18 Med19 Med20 Med21 Med22 Med23 Med24 Med25 Med26 Med27 Med28 Med29 Med30 Med31 Med4 Med6 Med7 Med8 Med9 Ncbp1 Ncbp2 Nelfa Nelfb
Nelfcd Nelfe Parp1 Ppp1ca Ppp1r10 Ppp2ca Ppp2r1a Pwwp2a Pwwp2b Recql5 Rnf168 Rnf8 Scaf8 Shh Sirt6 Supt4a Supt4b Tex24 Tox4 Vhl Wdr43 Wdr82 Zc3h4 Zc3h6 Zc3h8
Zmynd11 Zmynd8

GO term: regulation of DNA-templated transcription elongation
Any process that modulates the frequency, rate or extent of transcription elongation, the extension of an RNA molecule after transcription initiation and promoter clearance by the addition of ribonucleotides catalyzed by a DNA-dependent RNA polymerase.
Identifier: GO:0032784
Synonyms: regulation of DNA-dependent transcription, elongation; regulation of DNA-templated transcription, elongation; regulation of transcription elongation, DNA-dependent
Parent terms: is a regulation of DNA-templated transcription
Regulates: regulates DNA-templated transcription elongation
Child terms with annotated genes: negative regulation of DNA-templated transcription, elongation (27); positive regulation of DNA-templated transcription, elongation (65); regulation of transcription elongation by RNA polymerase II (97)
